Organism: Rattus norvegicus
Source: miEAA, GO Annotations indirect mature

microRNAs (6):
rno-miR-30a-5p rno-miR-1-3p rno-miR-139-5p rno-miR-206-3p rno-miR-320-3p rno-miR-29a-3p

microRNA set: insulin-like growth factor receptor binding (GO:0005159)
